Organism: Homo sapiens
Source: ChEA3 tissue library, hematopoietic
Content: genes co-expressed with the factor in samples of this tissue

Co-expressed genes (300):
MXRA8, FN1, LPAR1, GNG12, NIBAN2, MRGPRF, FSTL1, LTBP2, FKBP10, RCN3, LRP1, GAS6, HTRA1, HOXC10, MMP14, CHPF, VEGFC, ISLR, NT5E, FBN1, LAMC1, MRC2, MMP2, PDGFRB, IGFBP6,
COL1A2, DDR2, RPS6KA2, CLMP, PLXNA1, COPZ2, KCNMA1, SNPH, LOXL1, CLIC4, CD151, ZCCHC24, ITGB5, SNX7, IFNWP19, GPC1, IGFBP3, SLC1A1, AMOTL2, EFEMP2, PCDH18, MEDAG, SERPINH1, TBX15, PEA15,
FNDC4, TIMP2, CAV1, CAVIN3, BDKRB2, CEP170B, GLIS2, ARMCX2, SCARA3, TGFBI, PCBP4, B3GNT9, THY1, PCOLCE, COL6A1, SPOCK1, ITGB1, FAP, SH3PXD2B, ERRFI1, COL16A1, CDH11, COL5A2, TNFRSF12A, NFE2L1,
SPARC, RGMB, THBS2, LURAP1L, ADAMTS1, VASN, FIBIN, ADAMTS5, SERPINE2, STC2, WNT5B, ANXA2, CD248, CNOT12, ADAMTS12, SIX2, DKK3, LAMB2, PRRX1, SERPINE1, LOX, WNT5A, PLEC, MYOF, PCDHGA12,
TRAJ45, IGLV3-2, AC073464.7, TRAJ47, TRAJ46, COL1A1, CCN1, TPM2, PCDHGA4, RP3-341D10.1, CEMIP, SCARF2, HRCT1, ADAM12, COL6A2, MEIS3P1, MYO1B, IRX2-DT, EPAS1, TIMP1, NCS1, RP11-250H24.6, BGN, LGALS1, AL031601.4,
LMNA, TRAM2, AP000648.6, OLFML3, SEPTIN10, QSOX1, NDST1, SPSB1, WLS, EVA1A, EFEMP1, CAVIN1, TUBB3, PDLIM4, CA12, TMEM47, TSPAN4, PPP1R3C, TMEM171, NBL1, SEMA3F, MFGE8, PLOD1, COL3A1, FAM20C,
KIRREL1, CCN4, SHC1, ITGBL1, FAT1, LAMB1, CTSB, CCDC80, AP1S1, VEGFA, FHOD3, PFN2, KRT34, KCNH8, SYDE1, NTM, FOXD1, CDKN1A, LOXL2, TEAD1, COL4A2, CALD1, EXT1, KITLG, FBXL7,
RAB11FIP5, PDGFRA, PTX3, COL5A1, PHLDA1, CAPN2, NTN4, TNC, PRRX2, TRNP1, GPR39, PLAU, CRLF1, SGCD, STX1A, ANTXR1, IRS1, PCDHGC5, HSPA12A, KRTAP1-5, POSTN, ITPR3, COL12A1, PCDHGA2, PAMR1,
PLPP3, TWIST2, SULF1, NXPH4, HSPB8, SYT7, DCBLD2, MFN2, HDLBP, ANPEP, C11orf87, AHNAK2, PTGFR, GALNT5, TGFBR2, BOK, COL6A3, CSPG4, FZD8, EMILIN1, IQCJ-SCHIP1, MXRA7, SOX9, ANXA5, CCND1,
RP11-834C11.12, ITGAV, KRT33B, GLIS1, ADAMTSL1, NQO1, HSPG2, GPX8, LOXL4, ZBTB47, E2F7, SEMA7A, EDIL3, CRABP2, CD276, YKT6, CTD-2554C21.1, SLC39A7, ANGPTL2, OSMR, LUM, SEMA3C, VAX2, TBX18, HOXD8,
KDELR2, NACC1, SEC61A1, EPB41L1, SPATA18, ENG, PCDHGC3, LTBP1, ITGA5, ITGA7, HSPB7, COL4A1, DPYSL3, PLPPR2, NNMT, ADM, DVL1, NFATC4, ZBTB45P2, PDE4A, LASP1, MRPL37P1, DCN, CERCAM, SDF4,
ZDHHC1, LAMP1, LMF2, CXCL6, RAB23, TIMP3, RND3, PPIC, TBC1D2, LRRC32, DRAP1, KCTD17, P3H3, MTSS2, PERM1, GIPC1, CHSY3, ADORA1, HSPB6, ITGA11, FLNA, MGAT4B, ALDH1L2, SDC4, CDC42BPB

Transcription factor: RARG (retinoic acid receptor gamma)
